Waldenström macroglobulinemia
Homo sapiens, Orphanet rare diseases and associated genes

A rare indolent B-cell non-Hodgkin lymphoma, characterized by the infiltration of monoclonal lymphoplasmacytic cells in the bone marrow and the production of serum immunoglobulin M (IgM) monoclonal protein.

Identifier: ORPHA:33226
Parent terms: is a Malignant lymphoma with peripheral neuropathy; is a Indolent B-cell non-Hodgkin lymphoma

Associated genes (1):
- MYD88 (MYD88 innate immune signal transduction adaptor): disease-causing somatic mutation(s), PMID:23321251 PMID:23532735
